# MP:0012143 decreased a wave amplitude

Organism: Mus musculus
Source: Enrichr library MGI Mammalian Phenotype 2017
Set type: genes associated with a phenotype

Genes (18):
Cacna1f, Lztfl1, Rp1, Cfh, Adam9, Fmr1, Crx, Mef2d, Adrb2, C2ORF71, Rho, Prom1, Rpgr, mt-Nd6, Kl, Ctnna1, Fam161a, Grn
